Organism: Mus musculus
Source: CellMarker 2.0
Tissue: Umbilical cord
Condition: normal

Marker genes (9):
- Thy1 (thymus cell antigen 1, theta): reported as CD90; review (PMID 21196039)
- Mcam (melanoma cell adhesion molecule): reported as CD146; review (PMID 21196039)
- Ptprc (protein tyrosine phosphatase receptor type C): review (PMID 21196039)
- Nt5e (5' nucleotidase, ecto): reported as CD73; review (PMID 21196039)
- Cd34 (CD34 antigen): review (PMID 21196039)
- MHC class I: review (PMID 21196039)
- Prom1 (prominin 1): reported as CD133; review (PMID 21196039)
- Eng (endoglin): reported as CD105; review (PMID 21196039)
- Icam1 (intercellular adhesion molecule 1): reported as CD54; review (PMID 21196039)

Cell type: Mesenchymal stromal cell, Umbilical cord
Cell Ontology: CL:0000134
Papers: Markers of stemness in equine mesenchymal stem cells: a plea for uniformity. Theriogenology 2011 (PMID 21196039)
